increased skeletal muscle triglyceride level
Mus musculus, Mouse Genome Informatics, Mammalian Phenotype annotations of single-gene genotypes

greater than the normal concentration of naturally occurring esters of three fatty acids and glycerol in skeletal muscle tissue

Identifier: MP:0031415
Synonyms: elevated skeletal muscle triglyceride level
Parent terms: is a increased triglyceride level; is a abnormal skeletal muscle triglyceride level

Genes whose perturbation gives this phenotype (8):
- Bmal1 (basic helix-loop-helix ARNT like 1): Bmal1<tm1.2Shbi>/Bmal1<tm1.2Shbi> PMID:21966465
- Cdkal1 (CDK5 regulatory subunit associated protein 1-like 1): Cdkal1<Gt(6062)Tgen>/Cdkal1<Gt(6062)Tgen> PMID:23173044
- Ceacam2 (CEA cell adhesion molecule 2): Ceacam2<tm1Snaj>/Ceacam2<tm1Snaj> PMID:20381490
- Hrh1 (histamine receptor H1): Hrh1<tm1Wtn>/Hrh1<tm1Wtn> PMID:15331534
- Ninj2 (ninjurin 2): Ninj2<em1Cqxu>/Ninj2<em1Cqxu> PMID:36504350
- Ppara (peroxisome proliferator activated receptor alpha): Ppara<tm1Gonz>/Ppara<tm1Gonz> PMID:16054054
- Ppp1r3c (protein phosphatase 1, regulatory subunit 3C): Ppp1r3c<tm1Ars>/Ppp1r3c<+> PMID:12727934
- Socs2 (suppressor of cytokine signaling 2): Socs2<tm1Wehi>/Socs2<tm1Wehi> PMID:22562833
